# MP_ANEURYSM

Organism: Mus musculus
Source: MSigDB 2026.2.Mm, Mammalian Phenotype Ontology

a protruding sac formed by the dilation of the wall of an artery, a vein, or the heart resulting from a weakening of the vessel wall or heart muscle

Members (35):
- Adam19 (ADAM metallopeptidase domain 19)
- Apoe (apolipoprotein E)
- Atp7a (ATPase, copper transporting, alpha polypeptide)
- Cbs (cystathionine beta-synthase)
- Col1a1 (collagen, type I, alpha 1)
- Efemp2 (epidermal growth factor-containing fibulin-like extracellular matrix protein 2)
- Fbn1 (fibrillin 1)
- Gja1 (gap junction protein, alpha 1)
- Hspg2 (perlecan (heparan sulfate proteoglycan 2))
- Il1rn (interleukin 1 receptor antagonist)
- Klf15 (Kruppel-like transcription factor 15)
- Klf2 (Kruppel-like transcription factor 2 (lung))
- Lamc1 (laminin, gamma 1)
- Lox (lysyl oxidase)
- Mrtfb (myocardin related transcription factor B)
- Mus81 (MUS81 structure-specific endonuclease subunit)
- Nkx2-5 (NK2 homeobox 5)
- Notch2 (notch 2)
- Nphp3 (nephronophthisis 3 (adolescent))
- Ntf3 (neurotrophin 3)
- Parva (parvin, alpha)
- Pdgfb (platelet derived growth factor subunit B)
- Pdgfrb (platelet derived growth factor receptor, beta polypeptide)
- Pkd1 (polycystin 1, transient receptor potential channel interacting)
- Pomgnt1 (protein O-linked mannose beta 1,2-N-acetylglucosaminyltransferase)
- Runx1 (runt related transcription factor 1)
- Sgcb (sarcoglycan, beta (dystrophin-associated glycoprotein))
- Sufu (SUFU negative regulator of hedgehog signaling)
- Tgfb2 (transforming growth factor, beta 2)
- Tgfbr1 (transforming growth factor, beta receptor I)
- Tgfbr2 (transforming growth factor, beta receptor II)
- Timp1 (tissue inhibitor of metalloproteinase 1)
- Timp3 (tissue inhibitor of metalloproteinase 3)
- Tnf (tumor necrosis factor)
- Tspan12 (tetraspanin 12)

Exact source: MP:0003279
